Transcription factor: KLF14 (KLF transcription factor 14)
Species: Homo sapiens
Database: TFLink, small-scale evidence

Targets (1):
- TGFBR2 (transforming growth factor beta receptor 2): inferred by curator [TRRUST]; PMID 29087512, 19088080
